# regulation of ATP biosynthetic process

Organism: Homo sapiens
Source: Harmonizome dataset GO Biological Process Annotations 2023
Set type: biological process
Association: gene-biological process associations from curated gene annotations
Measurement: association by literature curation

Any process that modulates the frequency, rate or extent of ATP biosynthetic process. (Gene Ontology, GO_2001169)

Genes (15):
- ANTKMT (adenine nucleotide translocase lysine methyltransferase)
- ATPSCKMT (ATP synthase c subunit lysine N-methyltransferase)
- DNAJC30 (DnaJ heat shock protein family (Hsp40) member C30)
- ENO1 (enolase 1)
- FLCN (folliculin)
- IL4 (interleukin 4)
- PARP1 (poly(ADP-ribose) polymerase 1)
- PID1 (phosphotyrosine interaction domain containing 1)
- PINK1 (PTEN induced kinase 1)
- PPARA (peroxisome proliferator activated receptor alpha)
- PPARGC1A (PPARG coactivator 1 alpha)
- SPHK2 (sphingosine kinase 2)
- TMSB4X (thymosin beta 4 X-linked)
- TREM2 (triggering receptor expressed on myeloid cells 2)
- VCP (valosin containing protein)

Link: http://amigo.geneontology.org/amigo/term/GO_2001169
